Organism: Homo sapiens
Source: Enrichr library WikiPathways 2016
Set type: genes taking part in a curated pathway
Resource: http://www.wikipathways.org/index.php/Download_Pathways

Genes (9):
- CD40 (CD40 molecule)
- CHUK (component of inhibitor of nuclear factor kappa B kinase complex)
- EPHB2 (EPH receptor B2)
- ERBIN (erbb2 interacting protein)
- IKBKB (inhibitor of nuclear factor kappa B kinase subunit beta)
- IKBKG (inhibitor of nuclear factor kappa B kinase regulatory subunit gamma)
- MAP3K7 (mitogen-activated protein kinase kinase kinase 7)
- MAPK8 (mitogen-activated protein kinase 8)
- RELA (RELA proto-oncogene, NF-kB subunit)

Gene set: NLR Proteins Homo sapiens WP288
